Organism: Drosophila melanogaster
Source: Gene Ontology annotations
Aspect: molecular function
Evidence codes: IDA direct assay; IEA electronic annotation; ISM sequence model; ISS sequence or structural similarity

Genes annotated directly (11):
- bdg (bedraggled): enables, ISM PMID:16916974
- blot (bloated tubules): enables, ISM PMID:16916974
- CG10804 (uncharacterized protein): enables, ISM PMID:16916974
- CG13793 (uncharacterized protein): enables, ISM PMID:16916974
- CG13794 (uncharacterized protein): enables, ISM PMID:16916974
- CG13795 (uncharacterized protein): enables, ISM PMID:16916974
- CG13796 (uncharacterized protein): enables, ISM PMID:16916974
- CG33296 (uncharacterized protein): enables, ISM PMID:16916974
- CG43066 (uncharacterized protein): enables, ISM PMID:16916974
- GlyT (Glycine transporter): enables, IDA PMID:28380364
- ine (inebriated): enables, IEA; ISM PMID:16916974; ISS PMID:8917579

GO term: neurotransmitter:sodium symporter activity
Enables the transfer of a solute or solutes from one side of a membrane to the other according to the reaction: neurotransmitter(out) + Na+(out) = neurotransmitter(in) + Na+(in).
Identifier: GO:0005328
Synonyms: sodium/neurotransmitter symporter activity
Parent terms: is a neurotransmitter transmembrane transporter activity; is a solute:sodium symporter activity
